Regulation of beta-cell development
Homo sapiens, Harmonizome dataset Reactome Pathways

Link: http://www.reactome.org/PathwayBrowser/#/R-HSA-186712
Set type: pathway
Association: protein-pathway associations from curated pathways
Measurement: association by literature curation

Genes (32):
- AKT1 (AKT serine/threonine kinase 1)
- AKT2 (AKT serine/threonine kinase 2)
- AKT3 (AKT serine/threonine kinase 3)
- FGF10 (fibroblast growth factor 10)
- FOXA2 (forkhead box A2)
- FOXA3 (forkhead box A3)
- FOXO1 (forkhead box O1)
- GCK (glucokinase)
- HES1 (hes family bHLH transcription factor 1)
- HNF1A (HNF1 homeobox A)
- HNF1B (HNF1 homeobox B)
- HNF4A (hepatocyte nuclear factor 4 alpha)
- HNF4G (hepatocyte nuclear factor 4 gamma)
- IAPP (islet amyloid polypeptide)
- INS (insulin)
- INSM1 (INSM transcriptional repressor 1)
- MAFA (MAF bZIP transcription factor A)
- NEUROD1 (neuronal differentiation 1)
- NEUROG3 (neurogenin 3)
- NKX2-2 (NK2 homeobox 2)
- NKX6-1 (NK6 homeobox 1)
- NOTCH1 (notch receptor 1)
- NR5A2 (nuclear receptor subfamily 5 group A member 2)
- ONECUT1 (one cut homeobox 1)
- ONECUT3 (one cut homeobox 3)
- PAX4 (paired box 4)
- PAX6 (paired box 6)
- PDX1 (pancreatic and duodenal homeobox 1)
- PKLR (pyruvate kinase L/R)
- PTF1A (pancreas associated transcription factor 1a)
- RBPJ (recombination signal binding protein for immunoglobulin kappa J region)
- SLC2A2 (solute carrier family 2 member 2)
